# Neuroma

Organism: Homo sapiens
Source: Enrichr library DisGeNET
Set type: genes associated with a disease
Resource: https://www.disgenet.org

Genes (13):
- ANK3 (ankyrin 3)
- APP (amyloid beta precursor protein)
- CCM2 (CCM2 scaffold protein)
- GDNF (glial cell derived neurotrophic factor)
- KRIT1 (KRIT1 ankyrin repeat containing)
- NRP1 (neuropilin 1)
- PDCD10 (programmed cell death 10)
- S100A1 (S100 calcium binding protein A1)
- S100B (S100 calcium binding protein B)
- SEMA3A (semaphorin 3A)
- SEMA3F (semaphorin 3F)
- SOD1 (superoxide dismutase 1)
- SST (somatostatin)
